proteases
Homo sapiens, Harmonizome dataset GeneRIF Biological Term Annotations

Set type: biological term
Association: gene-biological term associations from literature-supported statements describing functions of genes
Measurement: association by literature curation

Genes (194):
CHEK1, IFNG, CTSK, TMPRSS11E, IL5, PDGFB, BLMH, MMP12, CLPP, TFPI, ITGA9, FUS, RHOA, EDN1, CACNA1C, SPINT1, BACE1, SPINT2, CASP6, ST14, SERPINC1, APLP2, SCNN1A, MMP9, AFG3L2,
PDGFC, ACE, FGF23, IL17A, PSENEN, GZMB, IL1A, APOH, CASP8, TMPRSS2, SPPL2A, ASPRV1, SERPINA5, HM13, IL25, SIGMAR1, ITGA5, TSLP, PLAU, NRDC, ITGAV, RARRES2, TNF, PRSS50, HGF,
ANG, RNASE7, MET, OPA1, CST3, CSTA, HAMP, CRH, SLPI, DDIT3, FCN3, SENP5, STAT3, CTSD, F11, CRYAA, ADAMTS4, DCN, SERPINE1, AGT, ADAM17, SERPINB7, F3, PSAP, MASP2,
ATP6V0C, NLRP3, ADAMTS5, CTSL, LGMN, F7, F10, A2ML1, FASLG, TMPRSS13, UCHL1, SPP1, SERPINB1, MMP14, CXCL8, PTGS2, LONP1, UCHL3, MMP1, CDH5, CST1, OMA1, LMAN1, VWF, JPH2,
CTSC, IL4, CTSB, TIMP2, IGHA1, ADAM12, HTRA2, JPH1, CXCL5, SENP1, PAPPA, PADI4, ADAM10, ELANE, HMGB1, STAR, HPSE, MAPT, KLK7, HPX, HTT, FURIN, PPBP, MUC2, IGFBP3,
CCL2, IL13, MMP2, IL1R2, AMBRA1, F2, SERPINA1, CTSS, MBL2, EIF4G2, MIF, FCN2, A2M, PPBPP1, ITGB3, VASP, CASP14, TMPRSS4, COL25A1, CPA1, F9, DSC1, S100A8, BDNF, DSG1,
EIF4G1, CTSZ, PRSS3, HPN, BACE2, ADAMTS1, SHBG, APP, KLK5, C4B, IL6R, SENP3, PLG, S100A9, SCNN1B, ITGB5, SLC40A1, DSG2, ATXN3, SPPL3, TLR9, ADAMTS13, MAGEA3, ABCA12, F2RL1,
C1QA, ITGB6, COLEC11, TIMP3, NPM1, F2R, MASP1, SUMO1, ASTL, PRSS27, NOS3, PRKCZ, C4A, SPINK6, HTRA4, ITGB1, MBP, SCNN1G, CASP3
